Organism: Homo sapiens
Source: miEAA, NPInter mature

microRNAs (48):
hsa-miR-101-3p, hsa-miR-10a-3p, hsa-miR-1277-3p, hsa-miR-1278, hsa-miR-134-5p, hsa-miR-141-3p, hsa-miR-144-3p, hsa-miR-1827, hsa-miR-190b-5p, hsa-miR-196a-3p, hsa-miR-196b-3p, hsa-miR-199a-3p, hsa-miR-199b-3p, hsa-miR-200a-3p, hsa-miR-2054, hsa-miR-222-3p, hsa-miR-3129-5p, hsa-miR-32-3p, hsa-miR-34a-3p, hsa-miR-34b-3p, hsa-miR-34c-3p, hsa-miR-371a-3p, hsa-miR-373-3p, hsa-miR-380-3p, hsa-miR-410-3p,
hsa-miR-411-3p, hsa-miR-4255, hsa-miR-4282, hsa-miR-449a, hsa-miR-449b-3p, hsa-miR-449c-3p, hsa-miR-489-3p, hsa-miR-495-3p, hsa-miR-500a-3p, hsa-miR-548a-3p, hsa-miR-548f-3p, hsa-miR-558, hsa-miR-579-3p, hsa-miR-592, hsa-miR-600, hsa-miR-616-3p, hsa-miR-641, hsa-miR-664a-3p, hsa-miR-770-5p, hsa-miR-888-3p, hsa-miR-892a, hsa-miR-936, hsa-miR-940

microRNA set: ELMOD1
